chromaffin granule membrane
Danio rerio, Gene Ontology annotations

The lipid bilayer surrounding a chromaffin granule, a specialized secretory vesicle found in the cells of adrenal glands and various other organs, which is concerned with the synthesis, storage, metabolism, and secretion of epinephrine and norepinephrine.

Identifier: GO:0042584
Parent terms: is a secretory granule membrane; part of chromaffin granule
Aspect: cellular component
Evidence codes: IBA biological aspect of ancestor; IEA electronic annotation

Genes annotated directly (1):
- cyb561 (cytochrome b561): is active in, IBA | located in, IEA

Genes annotated directly: located in, IEA (8):
dnajc5ab, slc17a9a, syt1a, syt2a, syt2b, syt5a, syt5b, syt8
